protein refolding
Saccharomyces cerevisiae S288C, Gene Ontology annotations

The process carried out by a cell that restores the biological activity of an unfolded or misfolded protein, using helper proteins such as chaperones.

Identifier: GO:0042026
Parent terms: is a protein folding
Aspect: biological process
Evidence codes: IBA biological aspect of ancestor; IDA direct assay; IEA electronic annotation; IGI genetic interaction; IMP mutant phenotype

Genes annotated directly (16):
- SSE2 (adenyl-nucleotide exchange factor SSE2): involved in, IGI with SSE1 PMID:16688211; IEA
- CPR7 (peptidylprolyl isomerase CPR7): involved in, IDA PMID:10942767; IEA
- YDJ1 (type I HSP40 co-chaperone YDJ1): involved in, IDA PMID:9674429; IBA
- HSP78 (chaperone ATPase HSP78): involved in, IDA PMID:11734006; IMP PMID:11734006; IBA
- MDJ1 (Mdj1p): involved in, IMP PMID:8168133; IDA PMID:9973563; IBA
- CNS1 (HSP70/90 family co-chaperone CNS1): involved in, IGI with CPR7 PMID:9819421
- HSP10 (Hsp10p): involved in, IDA PMID:9256426; IMP PMID:9256426
- HSP60 (chaperone ATPase HSP60): involved in, IMP PMID:1359644; IDA PMID:9256426; IEA
- SSA1 (Hsp70 family ATPase SSA1): involved in, IDA PMID:18706386; IDA PMID:9674429; IBA
- SSE1 (adenyl-nucleotide exchange factor SSE1): involved in, IDA PMID:16688212; IEA
- CPR6 (peptidylprolyl isomerase CPR6): involved in, IDA PMID:10942767; IEA
- SSC1 (Hsp70 family ATPase SSC1): involved in, IMP PMID:16460754; IDA PMID:9973563; IBA
- MCX1 (Mcx1p): involved in, IMP PMID:16460754
- TCM62 (Tcm62p): involved in, IEA
- MGE1 (mitochondrial nucleotide exchange factor MGE1): involved in, IDA PMID:9973563
- HSP82 (Hsp90 family chaperone HSP82): involved in, IMP PMID:9371781

Genes annotated directly: involved in, IBA (12):
- APJ1 (Apj1p)
- ECM10 (Hsp70 family ATPase ECM10)
- HSP104 (chaperone ATPase HSP104)
- JJJ2 (Jjj2p)
- KAR2 (Hsp70 family ATPase KAR2)
- SSA2 (Hsp70 family chaperone SSA2)
- SSA3 (Hsp70 family ATPase SSA3)
- SSA4 (Hsp70 family chaperone SSA4)
- SSB1 (Hsp70 family ATPase SSB1)
- SSB2 (Hsp70 family ATPase SSB2)
- SSQ1 (Hsp70 family ATPase SSQ1)
- SSZ1 (ribosome-associated complex protein SSZ1)
